# miRs in Muscle Cell Differentiation(Homo sapiens)

Organism: Homo sapiens
Source: Harmonizome dataset WikiPathways Pathways 2014
Set type: pathway

Genes (41):
ELSPBP1, EZH2, ID2, MEF2A, MEF2B, MEF2C, MEF2D, MIR1-1, MIR133A1, MIR133A2, MIR133B, MIR206, MIR214, MIR221, MIR222, MIR26A1, MIR26A2, MIR3120, MIR486-1, MYF5, MYOD1, PAX7, PRKACA, PRKACB, PRKACG,
PRKAR1A, PRKAR1B, PRKAR2A, PRKAR2B, PRKCA, PRKCB, PRKCD, PRKCE, PRKCG, PRKCH, PRKCI, PRKCQ, PRKCZ, PRKD1, PRKD3, SRF

Link: http://www.wikipathways.org/instance/WP2012_r82900
